Organism: Rattus norvegicus
Source: miEAA, GO Annotations indirect mature

microRNAs (4):
rno-miR-150-5p, rno-miR-203a-3p, rno-miR-290, rno-miR-342-3p

microRNA set: negative regulation of lipid catabolic process (GO:0050995)
